Structure: hyp1
Species: Caenorhabditis elegans
Database: WormBase anatomy annotations
Description: Cylindrical hypodermal syncytium in head
Identifier: WBbt:0004694
Parent terms: is a hypodermal cell; is a syncytium; part of anterior hypodermis

Genes expressed here (29):
- btbd-10 (BTB domain-containing protein): WBPaper00005281
- cdc-42 (Cell division control protein 42 homolog): WBPaper00053971
- cki-1 (Cyclin-dependent kinase inhibitor 1): WBPaper00029059
- clh-1 (CBS domain-containing protein): WBPaper00004423
- glb-1 (Globin-like protein): uncertain, WBPaper00032254
- hpl-1 (Chromobox protein homolog hpl-1): WBPaper00028349
- lin-29 (C2H2-type domain-containing protein;Zinc finger transcription factor lin-29): WBPaper00002521
- lon-2 (LONg): uncertain, WBPaper00029002
- mec-8 (RRM domain-containing protein): uncertain, WBPaper00005568
- mlt-10 (Molting protein mlt-10): WBPaper00026763; WBPaper00036066
- mlt-8 (uncharacterized protein): WBPaper00026763 | enriched, WBPaper00065841
- nas-3 (Zinc metalloproteinase nas-3): WBPaper00035910
- nas-36 (Zinc metalloproteinase nas-36): WBPaper00024242
- nas-37 (Zinc metalloproteinase nas-37): WBPaper00024242
- nas-7 (Zinc metalloproteinase nas-7): enriched, WBPaper00061340; WBPaper00065841 | uncertain, WBPaper00035910
- ndg-4 (Nose resistant-to-fluoxetine protein N-terminal domain-containing protein): uncertain, WBPaper00003655
- nhr-25 (Nuclear hormone receptor family member nhr-25): enriched, WBPaper00065841 | uncertain, WBPaper00004124
- nrf-6 (Nose resistant to fluoxetine protein 6): uncertain, WBPaper00003655
- olrn-1 (G_PROTEIN_RECEP_F1_2 domain-containing protein): uncertain, WBPaper00031175
- pnc-1 (nicotinamidase): WBPaper00045161
- qua-1 (Protein qua-1): WBPaper00026763; WBPaper00027129 | enriched, WBPaper00065841
- rncs-1 (ncRNA): WBPaper00032126
- slt-1 (Slit homolog 1 protein): WBPaper00004900 | enriched, WBPaper00061340
- smf-3 (NRAMP-like transporter smf-3): WBPaper00035485
- srp-2 (Serpin domain-containing protein): WBPaper00006476
- sur-5 (Acetoacetyl-CoA synthetase): WBPaper00003142
- trpa-1 (Ion transport domain-containing protein;Transient receptor potential cation channel subfamily A member 1 homolog): uncertain, WBPaper00029313
- unc-115 (Actin-binding lim zn-finger protein limatin involved in axon guidance): uncertain, WBPaper00003196
- vha-17 (V-type proton ATPase subunit e): WBPaper00026591

Genes expressed here: WBPaper00032329 (20):
- lin-4 (ncRNA)
- mir-35 (ncRNA)
- mir-47 (ncRNA)
- mir-46 (ncRNA)
- mir-79 (ncRNA)
- mir-71 (ncRNA)
- mir-788 (ncRNA)
- mir-237 (ncRNA)
- mir-53 (ncRNA)
- mir-359 (ncRNA)
- mir-238 (ncRNA)
- mir-785 (ncRNA)
- mir-42 (ncRNA)
- mir-41 (ncRNA)
- mir-44 (ncRNA)
- let-7 (ncRNA)
- mir-241 (ncRNA)
- mir-235 (ncRNA)
- mir-230 (ncRNA)
- mir-84 (ncRNA)

Genes expressed here: enriched, WBPaper00061340 (231):
C25E10.12, gtnt-51, cht-2, F11E6.8, R07E3.6, F32D8.2, cpg-19, cpn-1, abu-14, srab-14, K08E5.5, ssna-1, ifc-2, magu-4, K08D12.8, nac-2, Y54E10A.17, trpa-2, F13H10.1, pqn-74, nhr-61, srlf-27, smex-1, R12A1.3, C37C3.12,
cutl-10, hpo-40, K02G10.5, cpt-4, F57H12.5, C09F5.1, C10F3.7, best-8, C34B2.11, ZK1128.7, C38C3.6, F59B10.3, C02G6.3, arrd-8, mam-7, gly-8, T01D1.4, C08F8.6, npr-41, srlf-15, F32A5.4, ZK662.2, cutl-6, osm-11, F19C7.2,
C34B2.9, F43C1.5, cutl-3, grl-6, R13H4.7, B0302.5, Y38H8A.1, F25H5.7, mig-39, Y57A10A.24, nhr-23, ets-4, frpr-10, C06E4.2, F42A8.1, K01A6.7, rhgf-2, npax-2, C54D10.10, Y50E8A.1, cutl-16, ttr-33, srxa-8, T26C5.4, nhr-67,
R12C12.5, dbd-16, T04G9.4, T23F6.5, itm-2, bcl-11, F45E4.5, pugs-5, exc-12, fkb-7, M153.3, T04C12.11, srlf-1, ceh-27, C35B1.5, bus-18, fbxb-101, toh-1, hgap-2, K11D12.13, srd-8, F35A5.5, F53A10.2, T10B5.10, nhr-56,
gpx-3, pana-1, R09H10.6, C14A4.13, Y38A10A.11, Y37F4.7, pept-2, F58E6.11, str-18, F53H4.3, W06F12.3, spe-15, ins-31, F46C5.4, epic-1, Y22D7AL.6, nhr-117, ZC449.5, grl-14, F14F9.5, T23B3.2, col-83, gcy-22, ser-4, cfh-1,
F59D12.2, F20G2.3, F49E11.2, Y38H6C.16, K04G2.9, idpp-10, Y65B4BL.6, F09E10.6, prdm-14, pad-1, sup-1, fipr-8, C56C10.6, F59B10.4, gpaa-1, ctg-1, gna-2, ttr-53, F40E10.5, pde-4, C34C6.3, inx-12, peb-1, dbd-10, T25E4.1,
col-159, fkh-9, R10H1.1, fbxa-75, K01A2.5, str-19, otpl-1, cky-1, grl-17, ZC449.4, gst-31, C07A12.18, ZK813.6, T03F6.4, D2030.12, mam-1, rskn-1, D2024.4, sra-4, Y106G6A.4, txt-18, F09A5.3, C32B5.18, ptr-11, gmeb-2,
Y18H1A.8, F52C9.5, ZK909.3, Y45F10A.7, cutl-22, K01A6.6, vit-1, pqn-89, T24B8.4, VZK822L.2, C18B10.6, str-135, strm-1, mam-6, lim-8, tag-250, brp-1, F57B1.6, C45E5.1, lact-2, nhr-62, dre-1, hhat-2, W06F12.2, chtb-1,
K03A11.6, K09H11.4, F47E1.2, K06A5.3, C09F12.3, slc-17.9, Y53H1B.2, F20D6.5, nhr-55, lips-10, T04C12.8, gly-3, ZC190.2, rdy-2, T01C8.2, F26F12.8, wrk-1, ttr-27, B0024.15, glb-5, F54E4.4, cutl-25, sqr-1, T07F12.1, hex-2,
gst-10, gly-6, cutl-13, nas-30, idpc-1, M88.4

Genes expressed here: enriched, WBPaper00061340; WBPaper00065841 (66):
dpy-31 F10D11.6 B0393.5 W06A11.1 pqn-35 F46G11.2 nas-13 acs-3 F39D8.3 cutl-9 spi-1 col-14 col-109 T19A5.3 atf-8 col-69 lon-8 paqr-3 col-34 F01D5.6 C16B8.2 T13C2.2 R07E5.4 F33A8.7 col-97
hhat-1 spp-13 H03E18.1 col-113 F56B3.2 T16G1.2 cuti-1 C35A11.2 dbd-7 K03H9.3 col-48 lipl-6 Y105E8A.13 dbd-15 B0403.5 lips-7 cdh-3 Y18H1A.9 F32D8.7 W02F12.8 lgc-21 dbd-8 dbd-5 mboa-1 che-14
blmp-1 C01B10.11 F58E6.13 dbd-14 let-653 bed-3 lpr-6 Y71G12B.25 daf-6 F59F5.7 Y32G9B.1 dhs-16 Y53F4B.27 T17H7.7 lpr-1 elf-1

Genes expressed here: enriched, WBPaper00065841 (130):
- aagr-4 (Glycoside hydrolase family 31 N-terminal domain-containing protein)
- abch-1 (ABC transporter domain-containing protein)
- abcx-1 (ABC transporter family G domain-containing protein)
- abu-12 (Activated in Blocked Unfolded protein response)
- abu-13 (Activated in Blocked Unfolded protein response)
- acn-1 (Inactive angiotensin-converting enzyme-related protein)
- agmo-1 (Alkylglycerol monooxygenase)
- atf-2 (Transcription factor atf-2)
- bus-10 (uncharacterized protein)
- bus-24 (Post-GPI attachment to proteins factor 2-like)
- C05D9.4 (uncharacterized protein)
- C06E7.4 (SH2 domain-containing protein)
- C06G1.1 (Lipid-binding serum glycoprotein C-terminal domain-containing protein)
- C07E3.10 (uncharacterized protein)
- C08G9.2 (uncharacterized protein)
- C11H1.5 (thrombospondin type-1 domain-containing protein)
- C11H1.9 (CRAL-TRIO domain-containing protein)
- C15F1.2 (uncharacterized protein)
- C18D11.1 (uncharacterized protein)
- C26B9.3 (uncharacterized protein)
- C30G12.4 (uncharacterized protein)
- C34C12.6 (CRAL-TRIO domain-containing protein C34C12.6)
- C36B7.5 (Apple domain-containing protein)
- C49H3.16 (BPTI/Kunitz inhibitor domain-containing protein)
- C52G5.2 (THAP4-like heme-binding beta-barrel domain-containing protein)
- ceh-30 (Homeobox protein ceh-30)
- ceh-43 (Homeobox domain-containing protein;Homeobox protein ceh-43)
- col-105 (Nematode cuticle collagen N-terminal domain-containing protein)
- col-111 (Collagen triple helix repeat protein;Nematode cuticle collagen N-terminal domain-containing protein)
- col-154 (Nematode cuticle collagen N-terminal domain-containing protein)
- col-173 (Nematode cuticle collagen N-terminal domain-containing protein)
- col-174 (Nematode cuticle collagen N-terminal domain-containing protein)
- col-177 (Col_cuticle_N domain-containing protein)
- col-186 (Nematode cuticle collagen N-terminal domain-containing protein)
- col-33 (Nematode cuticle collagen N-terminal domain-containing protein)
- col-61 (Nematode cuticle collagen N-terminal domain-containing protein)
- col-68 (Nematode cuticle collagen N-terminal domain-containing protein)
- col-89 (Nematode cuticle collagen N-terminal domain-containing protein)
- cpg-22 (DOMON domain-containing protein)
- cpg-23 (BPTI/Kunitz inhibitor domain-containing protein)
- cpn-2 (Calponin-homology (CH) domain-containing protein;Transgelin)
- cutl-17 (PAN domain protein)
- cutl-20 (ZP domain-containing protein)
- cutl-21 (ZP domain-containing protein)
- cutl-24 (ZP domain-containing protein)
- cutl-28 (CUTiclin-Like)
- cutl-29 (ZP domain-containing protein)
- cutl-4 (ZP domain-containing protein)
- cutl-8 (ZP domain-containing protein)
- dbd-9 (DB domain-containing protein;uncharacterized protein)
- dex-1 (Dendrite extension defective protein 1)
- dhs-5 (putative oxidoreductase dhs-5)
- dpy-13 (Cuticle collagen dpy-13)
- dyf-4 (Protein dyf-4)
- eat-20 (Abnormal pharyngeal pumping eat-20)
- F18E9.4 (uncharacterized protein)
- F33D4.6 (DUF4794 domain-containing protein;aECM cysteine-cradle domain-containing protein)
- F36H1.11 (uncharacterized protein)
- F44E2.4 (LDL receptor domain-containing protein)
- F56D3.1 (Apple domain-containing protein)
- F57F5.3 (ABC transmembrane type-1 domain-containing protein)
- F57G12.2 (C2H2-type domain-containing protein;Spt4 domain-containing protein)
- fshr-1 (G-protein coupled receptors family 1 profile domain-containing protein)
- grd-12 (Ground-like domain-containing protein)
- grd-16 (Ground-like domain-containing protein)
- grh-1 (GRHL1/CP2 C-terminal domain-containing protein;Grainyhead-like protein 1 homolog;Grh/CP2 DB domain-containing protein)
- grl-12 (Ground-like domain-containing protein)
- grl-18 (Ground-like domain-containing protein)
- H10E21.4 (EF-hand domain-containing protein)
- hil-7 (Histone H1)
- hpo-36 (Fibronectin type-III domain-containing protein)
- igcm-1 (B-cell receptor CD22-like)
- jud-4 (uncharacterized protein)
- K02G10.15 (Neuropeptide-Like Protein)
- K12G11.6 (BPTI/Kunitz inhibitor domain-containing protein)
- let-4 (Leucine-rich repeat-containing protein let-4)
- lgc-27 (Neurotransmitter-gated ion-channel ligand-binding domain-containing protein)
- lin-26 (Transcription factor lin-26)
- lin-42 (PAS domain-containing protein;Period protein homolog lin-42)
- lips-3 (Lipase)
- lips-9 (LIPaSe related)
- lpr-3 (Lipocalin domain-containing protein)
- lpr-4 (Lipocalin domain-containing protein)
- lpr-5 (Lipocalin domain-containing protein)
- ltd-1 (Lim and transglutaminase domain protein ltd-1)
- M03E7.2 (uncharacterized protein)
- M03F4.6 (EB domain-containing protein)
- mab-7 (Protein male abnormal 7)
- mam-5 (MAM domain-containing protein)
- mam-8 (MAM domain-containing protein)
- mlt-9 (MAM domain-containing protein)
- mltn-13 (MLt-TeN (mlt-10) related)
- mua-3 (Transmembrane cell adhesion receptor mua-3)
- noah-2 (PAN domain protein)
- nsy-4 (Clc-like protein)
- oac-46 (Acyltransferase 3 domain-containing protein)
- phlp-2 (Protein phosphatase PHLPP-like protein)
- ptr-1 (SSD domain-containing protein)
- ptr-10 (SSD domain-containing protein)
- ptr-15 (SSD domain-containing protein)
- ptr-16 (SSD domain-containing protein)
- ptr-17 (SSD domain-containing protein)
- ptr-18 (Patched-related protein 18)
- ptr-2 (SSD domain-containing protein)
- ptr-4 (SSD domain-containing protein)
- pugs-4 (C6 domain-containing protein)
- R02E4.3 (Ovule protein)
- R03H10.2 (uncharacterized protein)
- R05G9R.1 (uncharacterized protein)
- R08A2.5 (START domain-containing protein)
- R102.11 (uncharacterized protein)
- ram-5 (ZP domain-containing protein)
- rig-4 (Protein sidekick homolog)
- sem-2 (Transcription factor sem-2)
- sqt-3 (Collagen triple helix repeat protein;Cuticle collagen 1)
- sru-27 (Serpentine Receptor, class U)
- suro-1 (Putative carboxypeptidase suro-1)
- T06D8.10 (Peroxidase)
- T19B10.2 (DUF19 domain-containing protein)
- txdc-12.1 (Thioredoxin domain-containing protein)
- W09G12.10 (uncharacterized protein)
- wrt-6 (Warthog protein 6 N-product)
- Y38H6A.5 (Activin_recp domain-containing protein;UPAR/Ly6 domain-containing protein)
- Y45F10D.14 (uncharacterized protein)
- Y46G5A.29 (uncharacterized protein)
- Y48G8AL.12 (uncharacterized protein)
- Y48G8AL.16 (FIP (Fungus-Induced Protein) Related;Fungus-induced protein 1)
- Y54F10AM.6 (uncharacterized protein)
- ZK154.1 (Apple domain-containing protein)
- ZK84.1 (Flocculation protein FLO11)

Genes expressed here: uncertain, WBPaper00027076 (4):
ccr-4, nhr-17, sma-1, uba-1
